external genitalia morphogenesis (GO:0035261)
Homo sapiens, miEAA, GO Annotations indirect mature

microRNAs (20):
- hsa-let-7a-5p
- hsa-let-7b-5p
- hsa-let-7c-3p
- hsa-miR-136-5p
- hsa-miR-183-5p
- hsa-miR-18a-3p
- hsa-miR-21-5p
- hsa-miR-210-3p
- hsa-miR-30b-5p
- hsa-miR-369-3p
- hsa-miR-3936
- hsa-miR-421
- hsa-miR-4666b
- hsa-miR-4738-5p
- hsa-miR-4760-3p
- hsa-miR-604
- hsa-miR-647
- hsa-miR-664a-3p
- hsa-miR-6762-3p
- hsa-miR-6842-3p
